Organism: Drosophila melanogaster
Source: Alliance of Genome Resources disease annotations
Evidence codes: IEA electronic annotation

Associated genes (3):
- CG7560 (uncharacterized protein): implicated via orthology, IEA based on MTHFR (Hsa)
- InR (Insulin-like receptor): implicated via orthology, IEA based on IGF1R (Hsa)
- Spn28Dc (Serpin 28Dc): implicated via orthology, IEA based on SERPINE1 (Hsa)

Disease: portal vein thrombosis
A hepatic vascular disease that is characterized by a blood clot that forms within the hepatic portal vein.
Identifier: DOID:11695
Parent terms: is a hepatic vascular disease; is a Venous Thrombosis
